TYRO3 (Homo sapiens): relations recorded in MSigDB transcription factor motif sets

TYRO3 has its expression controlled by ATF6; DBP; DDIT3; E2F1; E2F4; ETS1; ETS2; FOXA1; FOXA2; FOXD3; FOXI1; FOXJ2; FOXL1; FOXO4; GATA1; GATA6; HNF1A; MAFG; MAX; MECOM; MEF2A; MYB; MYC; NFE2L1; NR3C1.
TYRO3 has its expression controlled by PAX4; PDX1; PGR; POU1F1; POU2F1; RB1; SREBF1; TCF3; TFAP4; TFDP1; TFDP2; VSX1; XBP1; ZEB1; ZNF384.